Organism: Homo sapiens
Source: Harmonizome dataset NURSA Protein-Protein Interactions
Set type: interacting protein
Association: protein-protein associations by co-occurrence of proteins in complexes recovered using IP-MS
Measurement: protein complex by immuno-precipitation followed by mass spectrometry

Genes (7):
PPP1R12C, DNM3, DNM2, SHANK1, ZNF292, AFG1L, PPP1CB

Gene list: PPP1R12A
protein phosphatase 1, regulatory subunit 12A. Myosin phosphatase target subunit 1, which is also called the myosin-binding subunit of myosin phosphatase, is one of the subunits of myosin phosphatase. Myosin phosphatase regulates the interaction of actin and myosin downstream of the guanosine triphosphatase Rho. The small guanosine triphosphatase Rho is implicated in myosin light chain (MLC) phosphorylation, which results in contraction of smooth muscle and interaction of actin and myosin in nonmuscle cells. The guanosine triphosphate (GTP)-bound, active form of RhoA (GTP.RhoA) specifically interacted with the myosin-binding subunit (MBS) of myosin phosphatase, which regulates the extent of phosphorylation of MLC. Rho-associated kinase (Rho-kinase), which is activated by GTP. RhoA, phosphorylated MBS and consequently inactivated myosin phosphatase. Overexpression of RhoA or activated RhoA in NIH 3T3 cells increased phosphorylation of MBS and MLC. Thus, Rho appears to inhibit myosin phosphatase through the action of Rho-kinase. Several transcript variants encoding different isoforms have been found for this gene. [provided by RefSeq, Jan 2009] (NCBI Entrez Gene Database, 4659)
Link: http://www.ncbi.nlm.nih.gov/gene/4659
